# H3K27ac kidney mm9

Organism: Mus musculus
Source: Enrichr library ENCODE Histone Modifications 2015
Set type: genes marked by a histone modification in a cell type, from ChIP-seq
Resource: http://genome.ucsc.edu/ENCODE/downloads.html

Genes (1999):
0610039K10Rik, 0610040B10Rik, 0610040F04Rik, 1110019D14Rik, 1110036E04Rik, 1110038B12Rik, 1110038F14Rik, 1110059E24Rik, 1110065P20Rik, 1700001D01Rik, 1700003G18Rik, 1700018L02Rik, 1700056E22Rik, 1700096K18Rik, 1700101I11Rik, 1700102P08Rik, 1700120C14Rik, 1810009A15Rik, 1810010H24Rik, 1810021B22Rik, 2010320M18Rik, 2310001K24Rik, 2310010J17Rik, 2310030G06Rik, 2310033P09Rik,
2410002F23Rik, 2410006H16Rik, 2500004C02Rik, 2510039O18Rik, 2610008E11Rik, 2610206C17Rik, 2610306M01Rik, 2700049A03Rik, 2810002D19Rik, 2810025M15Rik, 2900005J15Rik, 2900060B14Rik, 3110001I22RIK, 3110040N11Rik, 3830408C21Rik, 4632415L05Rik, 4732416N19Rik, 4930425K10Rik, 4930429F24Rik, 4930465K10Rik, 4930523C07Rik, 4930528A17Rik, 4930555B11Rik, 4931440J10Rik, 4933405D12Rik,
4933424G05Rik, 4933432I03Rik, 5430403N17Rik, 5430405H02Rik, 5730405O15Rik, 5830428M24Rik, 6430562O15Rik, 9130008F23Rik, 9130230L23Rik, 9230116N13Rik, 9430083A17Rik, A230028O05Rik, A230056P14Rik, A230072C01Rik, A330041J22Rik, A630066F11Rik, A930007I19Rik, AA388235, AA414768, Aadat, Aar2, Aars1, Aarsd1, Abca8a, Abcc2,
Abhd11os, Abhd16a, Abhd2, Abhd6, Abl2, Abraxas2, Acad10, Acbd3, Acbd6, Accs, Aco1, Acot2, Acsm1, Actr1a, Actr1b, Actr5, Acvr1, Acvr2b, Acyp2, Adamtsl2, Adap2, Adat3, Adck5, Adh5, Adi1,
Afap1l1, Afg1l, Agbl3, Agfg1, Ago1, Agpat2, Agpat5, Ahdc1, AI467606, AI607873, AI854703, Aimp1, Ajuba, Akap8, Akap8l, Akr1b10, Akr1c21, Aktip, Aldh16a1, Aldh1l1, Aldh3a2, Aldh3b1, Aldh3b3, Aldh4a1, Aldh6a1,
Aldh9a1, Alg12, Alg14, Alg3, Alkbh2, Alkbh3, Alkbh7, Alox12, Alpk1, Ammecr1, Amz2, Anapc15, Ankfy1, Ankrd44, Ankrd54, Ankrd9, Antxr1, Antxr2, Anxa1, Anxa2, Ap1g1, Ap1g2, Ap1m1, Ap3d1, Ap3m1,
Ap4e1, Apbb3, Apc, Apeh, Apela, Apmap, Apold1, Appbp2, Aptx, Araf, Arb2a, Arcn1, Arf2, Arf3, Por, Arhgap18, Arhgap32, Arhgap35, Arhgef10, Arhgef19, Arid3a, Arl10, Arl6, Arl6ip4, Armc1,
Armc6, Armcx1, Armh3, Arpc4, Art4, Artn, Arv1, Asb7, Ascc1, Ascc2, Aspdh, Asxl3, Atad1, Atf7, Atf7ip, Atg10, Atg12, Atg14, Atg2b, Atg4c, Atoh8, Atosb, Atp11b, Atp4a, Atp5mc2,
Atp5mj, Atp5pd, Atp6v1e1, Atp6v1g3, Atp6v1h, Atp7a, Atxn10, Atxn7, Atxn7l2, AU019823, AU019990, AU040320, AW209491, AW549877, Axin1, AY074887, B130034C11Rik, B230208H11Rik, B230217C12Rik, B3glct, B4galnt1, B4galt1, B930059L03Rik, Bag6, Banf1,
Baz2b, Bbox1, Bbs2, Bbs4, Bbs7, BC003331, BC005561, BC017158, BC017643, BC020402, BC021785, BC023829, BC026590, BC027231, BC028528, BC031181, BC031361, BC037704, BC051142, BC053749, BC064078, BC096441, Bcar3, Bckdha, Bcl2l12,
Bco2, Bdh1, Bdp1, Becn1, Bet1, Blcap, Bloc1s3, Bloc1s5, Blzf1, Bmi1, Bmp15, Bmx, Bola1, Borcs7, Bphl, Brd7, Brd9, Brf1, Brk1, Brpf3, Bscl2, Bsdc1, Btbd10, Btbd2, Btbd8,
Btd, Btnl9, Bub3, Bud23, Bvht, Bysl, Bzw2, C1rl, C2cd5, C330013E15Rik, C87436, C8a, Ca2, Caap1, Cacnb2, Cactin, Camk2g, Camsap2, Capn10, Capn7, Capns1, Carf, Cask, Caskin2, Casp12,
Cav2, Cbr4, Cbx1, Cbx8, Cc2d1a, Ccdc117, Ccdc122, Ccdc126, Ccdc138, Ccdc14, Ccdc166, Ccdc191, Ccdc51, Ccdc88a, Ccdc97, Ccn1, Ccne2, Ccnh, Ccnt1, Cct4, Ccz1, Cd1d1, Cdc26, Cdc37, Cdc37l1,
Cdca4, Cdk18, Cdk2, Cdk20, Cdk5rap1, Cdkal1, Cdkl2, Cdnf, Cdyl2, Cebpzos, Cenpk, Cenpo, Cenpv, Cep162, Cep20, Cep41, Cep57l1, Cep70, Cep72, Cep76, Cerk, Cetn3, Cfap96, Cfb, Cggbp1,
Chchd3, Chchd4, Chfr, Chmp2b, Chpf, Chst3, Chsy1, Chtf8, Churc1, Cipc, Cirbp, Clasp1, Clasrp, Clcn6, Cldn34c1, Clec2d, Clhc1, Clic1, Clip1, Clk4, Cltrn, Cmpk2, Cmtm8, Cnbd2, Cnnm2,
Cnot3, Cnot9, Cnpy2, Cnpy3, Cnst, Coa7, Cog3, Cog5, Colec12, Commd1, Commd10, Commd2, Commd3, Commd7, Copa, Copb2, Copg1, Copg2, Cops2, Cops7b, Coq5, Coq7, Cox11, Cox16, Cox17,
Cox19, Cox4i1, Cp, Cpeb2, Cpeb3, Cped1, Cpsf2, Cr1l, Crat, Crcp, Creg1, Crim1, Crk, Crlf2, Crnde, Cs, Cse1l, Csgalnact2, Csnk1d, Csnk1g1, Csrp1, Cst3, Cstf2, Ctc1, Ctcf,
Ctcflos, Ctdsp2, Cttn, Cul2, Cul9, Cwc22, Cwc27, Cwf19l1, Cxcl1, Cyb561d1, Cyb5b, Cyb5d2, Cyb5r1, Cpn1, Cyp20a1, Cyp27a1, Cyp2j11, Cyp2j9, Cyp2u1, Cyp4f13, Cyp51, Daglb, Dand5, Dapk3, Dars2,
Dbndd2, Dbr1, Dcaf1, Dclk2, Dclre1a, Dcn, Dcps, Dctn1, Dctn4, Dcun1d2, Ddit4, Ddx19a, Ddx23, Ddx31, Ddx46, Ddx60, Dedd, Defb29, Degs1, Dek, Dele1, Dennd10, Dennd4a, Denr, Depp1,
Deptor, Dera, Derl2, Des, Dgcr8, Dgka, Dglucy, Dhcr7, Dhfr, Dhodh, Dhrs11, Dhx30, Dhx38, Dhx9, Diaph2, Dio1, Disc1, Dlat, Dmac2, Dnaaf9, Dnaja2, Dnajb14, Dnajb4, Dnajb6, Dnajc10,
Dnajc15, Dnajc17, Dock1, Dot1l, Dpagt1, Dph6, Dpm1, Dpp8, Dtx2, Dusp11, Dusp19, Dusp22, Dusp4, Dvl2, Dym, Dync1li1, Dync1li2, Dyrk2, Dzip1l, Eaf2, Ebag9, Echdc1, Echdc3, Edc3, Eed,
Eef1akmt2, Eef1d, Eef1e1, Eeig1, Efcab12, Efr3a, Eftud2, Egflam, Ehhadh, Ehmt2, Eid2, Eif2ak3, Eif3c, Eif4e3, Eif4enif1, Eif4h, Eif5a, Elf1, Elmo3, Eloc, Elp1, Elp6, Emc1, Emc9, Emd,
Eme1, Eml3, Endog, Enox2, Enpep, Entpd6, Epb41l4aos, Epg5, Epha1, Epn2, Eprn, Eps15l1, Eps8, Eps8l1, Erap1, Ercc1, Ercc6, Ergic2, Erlec1, Ern1, Esco1, Esr1, Ess2, Etaa1, Evi5,
Exo1, Exoc1, Exoc6b, Exoc8, Exosc6, Exosc8, Ext2, F8a, Faap100, Fadd, Fam110c, Fam133b, Fam151a, Fam174c, Fam204a, Fam227a, Fam228b, Fam234b, Fam25a, Fam3a, Fam3c, Fam53b, Fam98b, Fan1, Far1,
Farp1, Fasn, Fbrsl1, Fbxl12os, Fbxl15, Fbxl3, Fbxl4, Fbxo16, Fbxo8, Fbxw11, Fcgr2b, Ferry3, Fga, Fgd4, Fgfr4, Fhl4, Fig4, Fign, Filip1, Filip1l, Fip1l1, Fkbp3, Fkbp7, Fkbpl, Fktn,
Flad1, Flcn, Fli1, Fmnl1, Fmr1os, Fn3k, Fntb, Foxred1, Fra10ac1, Frat1, Frat2, Frem2, Frg1, Frmd8, Frs2, Fscn3, Ftcd, Fut9, Fv1, Fzr1, G6pdx, Gabarap, Gabpb2, Galc, Galnt11,
Ganab, Gar1, Gata3, Gata3un, Gatb, Gba1, Gba2, Gbp2, Gbp7, Gcsh, Gdap2, Gdpd5, Gemin8, Get3, Gfod2, Gga2, Ggact, Ggcx, Ggnbp1, Ggnbp2, Ggps1, Ggt6, Gimap8, Gimap9, Ginm1,
Gins1, Gjc1, Gk5, Glb1, Glcci1, Glmp, Glt8d1, Gm10033, Gm10433, Gm10790, Gm10791, Gm10804, Gm10845, Gm12530, Gm13375, Gm14379, Gm14634, Gm15471, Gm15772, Gm16833, Gm19710, Gm20257, Gm20556, Gm3230, Gm4285,
Gm4952, Gm5113, Gm5129, Gm5464, Gm6034, Gm6787, Gm9895, Gmeb2, Gnai3, Gng11, Gnpda2, Gnptab, Golga3, Golph3, Gorasp1, Gosr1, Gpatch2, Gpn3, Gpr107, Gpr39, Gprasp3, Gprc5a, Gpx8, Grap, Grb14,
Grina, Gsto2, Gstp1, Gstt3, Gtf2a1, Gtf2b, Gtf2f1, Gtf2h2, Gtf3c1, Gtf3c2, Gtf3c6, Gtpbp3, Gusb, Gsr, H13, H2-Ob, H2ac21, H2ac25, H2ac8, H2bc12, H2bc13, H2bc15, H2bc6, H2bc9, H3c7,
Hadh, Haghl, Harbi1, Haus2, Hcfc1r1, Hdac8, Hdhd2, Helz, Hexa, Hexd, Hexim2, Hilpda, Hint1, Hint2, Hint3, Hivep1, Hmg20a, Hnrnpd, Hnrnph2, Hoxa4, Hp1bp3, Hpgd, Hps5, Hps6, Hscb,
Hsd17b10, Hsd17b11, Hsd17b2, Hsd17b8, Hsd3b7, Hspa4l, Hycc2, Iba57, Ice2, Id4, Idh1, Idh3a, Idh3g, Idi1, Idua, Ifi30, Ifit1bl2, Ifit3, Ifit3b, Ift25, Ift43, Ift46, Ift52, Ift70a1, Ift70b,
Ift74, Ift81, Igf1r, Il13ra1, Il1rl2, Il4i1b, Ilf2, Inafm1, Inf2, Ing3, Ing4, Ing5, Ino80b, Ino80c, Ino80dos, Inpp5j, Inpp5k, Ipo5, Ipo7, Irak4, Irf2bp1, Irgm1, Isg20, Itfg1, Itfg2,
Itga3, Itga9, Itpa, Itpk1, Itsn2, Iws1, Jak3, Jam2, Jdp2, Jmjd1c, Jrk, Kank1, Kansl2, Kantr, Kat5, Kat6a, Kbtbd7, Kcnj13, Kctd11, Kdf1, Kdm1a, Kdm2b, Kdm5b, Kdm5c, Khnyn,
Kif24, Kif2a, Kif5b, Kiz, Klhdc7a, Klhl17, Klhl36, Klhl7, Kmt2c, Kpna4, Kptn, Krcc1, Krt18, Krtcap2, Krtcap3, Kyat1, Lactb2, Lamb2, Lamtor3, Larp6, Lca5, Lctl, Ldhd, Dld, Lemd2, Lemd3,
Leng8, Letm1, Letm2, Lgalsl, Lhfpl7, Lims2, Lipe, Llph, Lman2, Lmbrd2, Lmtk2, Loxl2, Lpar4, Lpin3, Lrch3, Lrig1, Lrpap1, Lrpprc, Lrrc27, Lrrc57, Lrrc66, Lrrk2, Lsm12, Lsm14b, Ltbp3,
Lxn, Ly96, Lyn, Lyrm2, Lyset, Lyst, Lzts3, Mad2l2, Madd, Mageb3, Magoh, Maip1, Malt1, Maml1, Man2c1, Manea, Map1s, Map2k1, Map3k2, Map3k6, Map3k7, Map3k7cl, Mapk1ip1, Mapk1ip1l, Mapk8,
Mapkapk5, Marchf7, Marchf8, Mast2, Matcap1, Mblac1, Mboat7, Mbtps1, Mcmbp, Mcrs1, Med1, Med11, Med16, Med17, Med18, Med21, Med9os, Mep1b, Mettl14, Mettl15, Mettl16, Mettl18, Mettl4, Mettl9, Mff,
Mfn2, Mgat5, Mia2, Mib1, Mical1, Micu2, Mier1, Milr1, Miox, Mir150, Mir1893, Mir21a, Mir26a-1, Mir29c, Mir3077, Mir3081, Mir3092, Mir320, Mir330, Mir374b, Mir374c, Mir5100, Mir681, Mir761, Mir762,
Mirlet7i, Mirt2, Mkks, Mkln1, Mkrn1, Mlh3, Mlph, Mmab, Mmadhc, Mme, Mmp28, Mnat1, Mob1a, Mocos, Mocs3, Mon1b, Mospd1, Mospd3, Mpped2, Mpzl1, Mpzl3, Mre11a, Mrgpre, Mrgprf, Mrln,
Mrpl10, Mrpl11, Mrpl12, Mrpl14, Mrpl20, Mrpl27, Mrpl3, Mrpl36, Mrpl42, Mrpl54, Mrpl57, Mrpl58, Mrpl9, Mrps17, Mrps34, Mrps5, Mrps7, Mrrf, Mrs2, Mrtfb, Msh2, Msrb3, Mtap, Mtbp, Mterf4,
Mtfp1, Mtln, Mtmr4, Mtnap1, Mto1, Mtr, Mtrf1, Mturn, Mtx1, Muc20, Mul1, Mustn1, Mvb12a, Mvp, Myo1e, Myo5a, Myo7b, Myo9a, Naa16, Naaa, Naca, Naga, Nap1l4, Napa, Napg,
Naprt, Nars2, Naxe, Nbea, Nbr1, Nck1, Nckap5, Ncoa5, Ndc1, Ndfip1, Ndst2, Ndufa1, Ndufa10, Ndufa11, Ndufa2, Ndufa3, Ndufa8, Ndufaf1, Ndufb10, Ndufb11, Ndufb2, Ndufb7, Ndufc1, Ndufs2, Ndufs8,
Nedd8, Nedd9, Neil2, Nek1, Nek7, Nelfa, Nemp2, Nepn, Nes, Neurl2, Neurl3, Nfkb1, Nfxl1, Nhej1, Nhlrc2, Nin, Nkiras2, Nmd3, Nme6, Nmnat1, Nmnat3, Noazfp, Nod2, Nol12, Nol7,
Nom1, Nop53, Nop58, Nos3, Nox4, Nphp4, Nprl3, Nr1h2, Nr1h3, Nr1h4, Nr1i2, Nr3c2, Tec, Nrbp1, Nrdc, Nrde2, Nsun2, Nsun6, Ntaq1, Nthl1, Nubp1, Nudcd1, Nudcd3, Nudt13, Nudt14,
Nudt18, Nudt5, Nudt8, Nup205, Nup62, Nup85, Nup98, Oat, Ocel1, Ociad1, Odf2l, Oga, Ogfod3, Ogfrl1, Olfml1, Optn, Nrp, Or5b95, Orc5, Orc6, Oser1, Osgep, Osgepl1, Osgin1, Otud7b, Ovol1,
Ovol2, Oxa1l, Oxgr1, Oxld1, P2ry1, P2ry14, P3h2, Pabir1, Paip1, Paip2, Pak1ip1, Pak2, Pank4, Papola, Parp1, Parp11, Parp3, Pawr, Paxbp1, Pbld2, Pccb, Pcdh17, Pcgf1, Pcgf6, Pcid2,
Pcmt1, Pde12, Pde1c, Pde7b, Pdha1, Pdik1l, Pdk4, Pdp2, Pdss1, Pdzd11, Pear1, Pecam1, Peg13, Pelp1, Pes1, Pex11a, Pex11g, Pex19, Pex26, Pex7, Pfdn1, Pgghg, Phactr4, Phc1, Phf1,
Phf13, Phf7, Phka2, Phldb1, Phlpp1, Phlpp2, Phospho2, Phpt1, Phtf1, Pi4kb, Pick1, Pigo, Pigp, Pigyl, Pih1d1, Pih1d2, Pipox, Pitpna, Pja1, Pkia, Pla2g2c, Pla2g7, Platr22, Plbd2, Plcg1,
Plekha1, Plekha8, Plekhh3, Plekho2, Plet1, Plet1os, Plgrkt, Plin2, Plin3, Plpp5, Plscr3, Pmaip1, Pnkp, Pnpo, Pnrc2, Poldip2, Poldip3, Pole4, Polh, Polr1g, Polr1h, Polr2f, Polr2i, Polr3b, Polr3c,
Polr3f, Polr3gl, Polrmt, Pomt2, Pon3, Pop5, Pop7, Pot1a, Ppdpf, Ppil4, Ppme1, Ppp1ca, Ppp1r12a, Ppp1r37, Ppp1r3f, Ppp1r7, Ppp2r1a, Ppp2r2a, Ppp2r3c, Ppp4c, Ppwd1, Pramel12, Prcc, Prickle3, Prkar1a,
Prkcq, Prkn, Prkra, Prodh2, Prom2, Pros1, Proser2, Prox1, Prpf18, Prpf3, Prpf38b, Prpf39, Prpf40b, Prr13, Prr14, Prr15, Prr15l, Prr3, Prxl2a, Psmb7, Psmc5, Psmc6, Psmd1, Psmd10, Psmd12,
Psmd6, Psme1, Psmg4, Pspc1, Ptcd3, Tep1, Ptges3l, Ptgfr, Ptpn21, Ptpra, Pts, Pttg1ip, Pura, Pxk, Pxmp4, Pyroxd1, Qng1, Qprt, Qrich1, R3hcc1l, R3hdm4, RAB1, Rab10os, Rab18, Rab19,
Rab1b, Rab27a, Rab29, Rab31, Rab4b, Rabep2, Rabepk, Rabggta, Rabif, Rabl3, Rac1, Rad23a, Rad23b, Ralgapa1, Ralgapb, Ralgps1, Raly, Rangap1, Rap2c, Rarb, Rasal2, Rasgrp3, Rasip1, Rasl11b, Rassf6,
Raver1, Rbak, Rbbp5, Rbbp8, Rbbp9, Rbck1, Rbfa, Rbis, Rbl1, Rbm10, Rbm22, Rbm26, Rbm27, Rbm3os, Rbm4, Rbm48, Rbm8a, Rcbtb1, Rccd1, Rce1, Rchy1, Pan2, Rem1, Rer1, Retsat,
Rexo1, Rexo4, Rfxap, Rgp1, Rgs2, Rheb, Rhoh, Rictor, Rilpl1, Rilpl2, Ring1, Rint1, Riok3, Ripk4, Rmi1, Rnaseh2b, Rnf10, Rnf113a1, Rnf128, Rnf138, Rnf141, Rnf168, Rnf187, Rnf19b, Rnf34,
Rnf5, Rnh1, Rnls, Robo4, Rp9, Rpain, Rpe, Rpf1, Rpl11, Rpl14, Rpl18a, Rpl22, Rpl22l1, Rpl26, Rpl27a, Rpl32, Rpl34, Rpl35a, Rpn2, Rpp25l, Rprd2, Rps10, Rps20, Rps23, Rps26,
Rps27, Rps27a, Rps27rt, Rps6ka5, Rps9, Rpusd3, Rrp36, Rsad1, Rsl1, Rsl1d1, Rsu1, Rtcb, Rtl6, Rtl8c, Rtp4, Rwdd2b, Rxrb, S1pr3, Saal1, Sap18b, Sardh, Sart3, Sash1, Sbds, Sbno1,
Scaf8, Scamp2, Scamp4, Cd36, Scd2, Scfd1, Scpep1os, Scrn2, Sdf2, Sdf4, Sdha, Sdhaf3, Sdhaf4, Sec13, Sec24a, Sec61g, Selenoo, Selenop, Selenow, Sema6a, Sema6d, Senp1, Senp5, Senp8, Sepsecs,
Serpina1f, Serpinb6b, Serpinb8, Setmar, Aig1, Wbp4, Sfpq, Sfswap, Sgf29, Sgms1os1, Sgpp2, Sgsh, Sgta, Sh2b3, Sh3bgr, Sh3bgrl2, Sh3bp4, Sh3pxd2a, Shisa5, Shoc2, Siah2, Sigmar1, Sike1, Simc1, Sirt3,
Sirt4, Sirt6, Skap2, Skic8, Slc10a2, Slc13a2, Slc15a4, Slc16a7, Slc22a23, Slc25a14, Slc25a17, Slc25a3, Slc25a43, Slc25a44, Slc25a46, Slc25a53, Slc29a3, Slc2a12, Slc2a8, Slc33a2, Slc35a3, Slc35a4, Slc35b2, Slc35e1, Slc35e2,
Slc35f6, Slc37a2, Nat2, Sat2, Slc38a7, Slc39a6, Slc39a8, Slc41a1, Slc41a2, Slc41a3, Slc43a3, Slc4a1ap, Slc4a3, Slc5a2, Slc60a2-ps2, Slc67a2, Slc7a8, Slc9a2, Slc9d1, Slfn8, Slfn9, Slx4ip, Smap2, Smarcad1, Smarcd1,
Smc2os, Smcp, Smcr8, Smdt1, Smim13, Smim7, Smu1, Snapc2, Snapc5, Snapin, Snhg12, Snhg15, Snhg16, Snhg18, Snhg4, Snip1, Snora78, Snord104, Snord17, Snord49b, Snord55, Snrnp200, Snrnp35, Snrnp48, Snrnp70,
Snrpa1, Snrpb2, Snrpd1, Snrpe, Snrpg, Snx15, Snx16, Snx2, Snx27, Snx30, Soat2, Acat2, Socs4, Sparcl1, Spart, Spata17, Spata2, Spata2l, Spata6l, Spdyaos, Spin4, Spink1, Spink8, Spopl, Sppl2a, Sptssa,
Spty2d1, Srebf1, Srfbp1, Srgap2, Srgap3, Sri, Srprb, Srsf10, Srxn1, Ss18, Ssh1, Ssh3, Ssr2, Ssr3, St3gal6, St6galnac2, St8sia6, Stamos, Stard4, Stard5, Stat2, Stat6, Stk4, Stkld1, Stoml2,
Stpg2, Stt3b, Stub1, Stx17, Stx5a, Stxbp5, Sub1, Suclg1, Sucnr1, Suds3, Sugp1, Sugp2, Sulf2, Sult1a1, Sumf1, Sumo3, Sun3, Supt7l, Surf1, Surf2, Surf6, Susd1, Suz12, Syncrip, Syne2,
Synpo2l, Sys1, Tab1, Tacc2, Tacc3, Taco1, Taf13, Taf5, Taf5l, Taf8, Taf9, Tap1, Tarbp1, Tbc1d22bos, Tbcb, Tbce, Tbl1x, Tcaf1, Tceal9, Tcf12, Tcf25, Tchhl1, Tcta, Tead4, Tefm,
Telo2, Tent4b, Terf1, Tex22, Tfb1m, Tfpt, Tgfbr1, Tgfbrap1, Tgm2, Tgoln1, Thada, Thap3, Thap6, Thap7, Thg1l, Thoc2, Thoc6, Thtpa, Tial1, Ticam1, Tigd2, Timm29, Timm9, Tinf2, Tirap,
Tle2, Tll1, Tlr2, Tlr4, Tm9sf4, Tmbim1, Tmed4, Tmed8, Tmem116, Tmem127, Tmem128, Tmem143, Tmem14a, Tmem170, Tmem179b, Tmem18, Tmem185b, Tmem203, Tmem209, Tmem221, Tmem234, Tmem258, Tmem260, Tmem39b, Tmem41b,
Tmem50a, Tmem53, Tmem59, Tmem62, Tmem64, Tmem68, Tmem70, Tmem71, Tmem87b, Tmie, Tmod3, Tmub1, Tmub2, Tmx1, Tnfrsf14, Tnfsf10, Tnfsf12, Tnfsf15, Tnpo2, Tnrc6a, Tnrc6c, Toe1, Tomm34, Tomm6, Top2b,
Top3a, Tor1b, Tox4, Tpd52l2, Tpgs2, Tpp1, Tpr, Traf1, Traf5, Trappc4, Trappc6b, Trdmt1, Tril, Trim23, Trim27, Trim28, Trim3, Trio, Trmo, Trmt1l, Trmt2b, Trp53bp1, Trpm4, Tsacc, Tsc1,
Tshz2, Tspan14, Tspan31, Ttc1, Ttc17, Ttc32, Ttc33, Ttc38, Ttc5, Ttc8, Ttf1, Ttll4, Tuba1a, Tuba1c, Tubb2a, Tubb2b, Tubd1, Tubgcp3, Tubgcp6, Tut4, Txlna, Txndc9, Tyw5, Tzmp1, Uaca,
Uba2, Uba6, Ubap2, Ubc, Ube2a, Ube2d-ps, Ube2e3, Ube2l3, Ube2n, Ube2u, Ube2z, Ube3b, Ube3d, Ubfd1, Ubiad1, Ubl3, Ubqln2, Ubtd2, Ubxn8, Uchl3, Uckl1, Ufm1, Ufsp1, Ugcg, Ugt3a1,
Ugt3a2, Umps, Unk, Unkl, Upb1, Uqcc1, Urgcp, Uros, Usp1, Usp10, Usp27x, Usp40, Usp45, Usp5, Usp53, Utp11, Vamp3, Vars1, Vcpkmt, Vdac1, Vhl, Vil1, Vkorc1, Vma22, Vps25,
Vps28, Vps37b, Vps37c, Vps4a, Vps52, Vps54, Vps72, Vrk2, Vrk3, Vta1, Wac, Wdfy3, Wdr41, Wdr7, Wdr83, Wdr91, Wdtc1, Wfdc16, Whamm, Wnk1, Wrap73, Xbp1, Xpo1, Xpo6, Xrcc5,
Yif1a, Yipf3, Yju2, Yju2b, Ypel5, Yrdc, Ythdc1, Ythdc2, Ythdf1, Ywhab, Ywhaq, Zbed3, Zbed5-ps, Zbtb14, Zbtb16, Zbtb21, Zbtb3, Zbtb42, Zbtb45, Zbtb6, Zc3h11a, Zc3h12c, Zc3h12d, Zc3h3, Zc3h8,
Zc3hc1, Zcchc10, Zcchc17, Zdhhc1, Zdhhc16, Zdhhc20, Zdhhc6, Zdhhc7, Zfat, Zfhx3, Zfp110, Zfp113, Zfp119a, Zfp12, Zfp13, Zfp133-ps, Zfp142, Zfp248, Zfp251, Zfp26, Zfp266, Zfp267, Zfp3, Zfp317, Zfp322a,
Zfp335, Zfp346, Zfp354b, Zfp366, Zfp383, Zfp389, Zfp397, Zfp408, Zfp410, Zfp414, Zfp418, Zfp426, Zfp445, Zfp446, Zfp451, Zfp457, Zfp472, Zfp473, Zfp507, Zfp523, Zfp563, Zfp605, Zfp607a, Zfp61, Zfp619,
Zfp637, Zfp64, Zfp644, Zfp648, Zfp658, Zfp668, Zfp712, Zfp748, Zfp760, Zfp763, Zfp764, Zfp764l1, Zfp770, Zfp773, Zfp784, Zfp839, Zfp85, Zfp866, Zfp868, Zfp871, Zfp873, Zfp882, Zfp945, Zfp946, Zfp952,
Zfp953, Zfp956, Zfp958, Zfp961, Zfp963, Zfp964, Zfx, Zfyve1, Zfyve16, Zfyve19, Zkscan6, Zkscan8, Zmym4, Zmynd12, Zmynd15, Zscan26, Zscan29, Zswim5, Zswim9, Zup1, Zwilch
